# B cell, Vocal cord, Laryngeal Squamous Cell Carcinoma

Organism: Homo sapiens
Source: CellMarker 2.0
Tissue: Vocal cord
Condition: Laryngeal Squamous Cell Carcinoma

Marker genes (1):
- MS4A1 (membrane spanning 4-domains A1): experiment (PMID 32638385)

Cell Ontology: CL:0000236
Papers: Cellular heterogeneity landscape in laryngeal squamous cell carcinoma. International journal of cancer 2020 (PMID 32638385)
